Organism: Bos taurus
Source: Gene Ontology annotations
Aspect: biological process
Further genes annotated only to more specific terms: 356
Evidence codes: IEA electronic annotation

Genes annotated directly: involved in, IEA (7):
HGF, MACF1, MUL1, PIK3CD, PRKN, ROBO1, ROBO2

GO term: regulation of anatomical structure morphogenesis
Any process that modulates the frequency, rate or extent of anatomical structure morphogenesis.
Identifier: GO:0022603
Synonyms: regulation of morphogenesis
Parent terms: is a regulation of developmental process
Regulates: regulates anatomical structure morphogenesis
Child terms with annotated genes: inhibition of neuroepithelial cell differentiation (1); regulation of germinal center formation (4); regulation of gastrulation (7); regulation of mitochondrial fusion (9); regulation of somitogenesis (2); regulation of cell morphogenesis (96); regulation of angiogenesis (152); regulation of dendrite morphogenesis (28); regulation of axonogenesis (43); regulation of blood vessel remodeling (2); regulation of morphogenesis of a branching structure (20); regulation of dendritic spine morphogenesis (16); regulation of mitochondrial fission (14); regulation of lymphangiogenesis (2); regulation of morphogenesis of an epithelium (26); regulation of artery morphogenesis (1); regulation of animal organ morphogenesis (26); negative regulation of blood vessel morphogenesis (54)
